Phenotype: Palmoplantar keratoderma
Species: Homo sapiens
Database: Human Phenotype Ontology gene annotations
Description: Abnormal thickening of the skin of the palms of the hands and the soles of the feet.
Identifier: HP:0000982
Synonyms: Keratoderma; Palmar and plantar keratoderma; Thickening of palms and soles
Parent terms: is a Palmoplantar hyperkeratosis

Genes with this phenotype in their diseases (107):
- KRT2 (keratin 2): Superficial epidermolytic ichthyosis (ORPHA:455, very frequent)
- ALOXE3 (arachidonate epidermal lipoxygenase 3): Lamellar ichthyosis (ORPHA:313, very frequent); autosomal recessive congenital ichthyosis 2 (OMIM:242100, 6/8); autosomal recessive congenital ichthyosis 3 (OMIM:606545, 2/8); 1 more
- TRPM4 (transient receptor potential cation channel subfamily M member 4): Progressive symmetric erythrokeratodermia (ORPHA:316, very frequent)
- MMP1 (matrix metallopeptidase 1): Autosomal recessive generalized dystrophic epidermolysis bullosa, severe form (ORPHA:79408)
- ENPP1 (ectonucleotide pyrophosphatase/phosphodiesterase 1): hypopigmentation-punctate palmoplantar keratoderma syndrome (OMIM:615522, 8/8)
- RSPO1 (R-spondin 1): Palmoplantar keratoderma-XX sex reversal-predisposition to squamous cell carcinoma syndrome (ORPHA:85112, very frequent); palmoplantar keratoderma-XX sex reversal-predisposition to squamous cell carcinoma syndrome (OMIM:610644)
- SRD5A3 (steroid 5 alpha-reductase 3): SRD5A3-CDG (ORPHA:324737, occasional)
- TP63 (tumor protein p63): ankyloblepharon-ectodermal defects-cleft lip/palate syndrome (OMIM:106260); Rapp-Hodgkin syndrome (OMIM:129400, 1/1)
- KRT17 (keratin 17): Pachyonychia congenita (ORPHA:2309, very frequent)
- KRT83 (keratin 83): Progressive symmetric erythrokeratodermia (ORPHA:316, very frequent)
- SNAP29 (synaptosome associated protein 29): CEDNIK syndrome (OMIM:609528, 7/7)
- AAAS (aladin WD repeat nucleoporin): Triple A syndrome (ORPHA:869, frequent)
- TRPV3 (transient receptor potential cation channel subfamily V member 3): Mutilating palmoplantar keratoderma with periorificial keratotic plaques (ORPHA:659, very frequent); Olmsted syndrome 1 (OMIM:614594, 6/6)
- LAMC2 (laminin subunit gamma 2): Intermediate generalized junctional epidermolysis bullosa (ORPHA:79402, occasional)
- TRAPPC11 (trafficking protein particle complex subunit 11): Triple A syndrome (ORPHA:869, frequent)
- MT-TS1 (mitochondrially encoded tRNA serine 1 (UCN)): Palmoplantar keratoderma-deafness syndrome (ORPHA:2202, very frequent)
- SDR9C7 (short chain dehydrogenase/reductase family 9C member 7): Lamellar ichthyosis (ORPHA:313, very frequent); Congenital ichthyosiform erythroderma (ORPHA:79394, frequent)
- KLK11 (kallikrein related peptidase 11): ichthyosis with erythrokeratoderma (OMIM:620507)
- ABCA12 (ATP binding cassette subfamily A member 12): autosomal recessive congenital ichthyosis 4A (OMIM:601277, 14/15); Lamellar ichthyosis (ORPHA:313, very frequent); Congenital ichthyosiform erythroderma (ORPHA:79394, frequent)
- COL14A1 (collagen type XIV alpha 1 chain): Punctate palmoplantar keratoderma type 1 (ORPHA:79501, very frequent)
- KRT6C (keratin 6C): palmoplantar keratoderma, nonepidermolytic, focal or diffuse (OMIM:615735)
- KRT6A (keratin 6A): Pachyonychia congenita (ORPHA:2309, very frequent); pachyonychia congenita 3 (OMIM:615726, 6/10)
- AAGAB (alpha and gamma adaptin binding protein): Punctate palmoplantar keratoderma type 1 (ORPHA:79501, very frequent)
- GRHL2 (grainyhead like transcription factor 2): nail and teeth abnormalities-marginal palmoplantar keratoderma-oral hyperpigmentation syndrome (OMIM:616029, 6/6)
- PLEC (plectin): PLEC-related intermediate epidermolysis bullosa simplex without extracutaneous involvement (ORPHA:79401, frequent)
- NOP10 (NOP10 ribonucleoprotein): Dyskeratosis congenita (ORPHA:1775, occasional)
- TINF2 (TERF1 interacting nuclear factor 2): Dyskeratosis congenita (ORPHA:1775, occasional)
- KRT16 (keratin 16): palmoplantar keratoderma, nonepidermolytic, focal 1 (OMIM:613000, 13/13); Pachyonychia congenita (ORPHA:2309, very frequent)
- CTLA4 (cytotoxic T-lymphocyte associated protein 4): Sézary syndrome (ORPHA:3162, frequent)
- WRAP53 (WD repeat containing antisense to TP53): Dyskeratosis congenita (ORPHA:1775, occasional)
- NPM1 (nucleophosmin 1): Dyskeratosis congenita (ORPHA:1775, occasional)
- PTEN (phosphatase and tensin homolog): Cowden syndrome (ORPHA:201, very frequent)
- BRAF (B-Raf proto-oncogene, serine/threonine kinase): Cardiofaciocutaneous syndrome (ORPHA:1340, very frequent)
- USB1 (U6 snRNA biogenesis phosphodiesterase 1): poikiloderma with neutropenia (OMIM:604173, 3/3); Dyskeratosis congenita (ORPHA:1775, occasional)
- CTSC (cathepsin C): Papillon-Lefèvre syndrome (ORPHA:678, very frequent); Haim-Munk syndrome (ORPHA:2342, very frequent)
- TYMS (thymidylate synthetase): Dyskeratosis congenita (ORPHA:1775, occasional)
- PARN (poly(A)-specific ribonuclease): Dyskeratosis congenita (ORPHA:1775, occasional)
- PKP1 (plakophilin 1): Ectodermal dysplasia-skin fragility syndrome (ORPHA:158668, very frequent)
- PEPD (peptidase D): Prolidase deficiency (ORPHA:742, very frequent)
- MAP2K2 (mitogen-activated protein kinase kinase 2): Cardiofaciocutaneous syndrome (ORPHA:1340, very frequent)
- SERPINB7 (serpin family B member 7): Palmoplantar keratoderma, Nagashima type (ORPHA:140966, very frequent)
- PERP (p53 apoptosis effector related to PMP22): Olmsted syndrome 2 (OMIM:619208, 4/4); Mutilating palmoplantar keratoderma with periorificial keratotic plaques (ORPHA:659, very frequent)
- MAP2K1 (mitogen-activated protein kinase kinase 1): Cardiofaciocutaneous syndrome (ORPHA:1340, very frequent)
- RHBDF2 (rhomboid 5 homolog 2): Palmoplantar keratoderma-esophageal carcinoma syndrome (ORPHA:2198, very frequent)
- LRP1 (LDL receptor related protein 1): Keratosis follicularis spinulosa decalvans (ORPHA:2340, occasional)
- PORCN (porcupine O-acyltransferase): Focal dermal hypoplasia (ORPHA:2092, frequent)
- KDSR (3-ketodihydrosphingosine reductase): Progressive symmetric erythrokeratodermia (ORPHA:316, very frequent)
- NHP2 (NHP2 ribonucleoprotein): Dyskeratosis congenita (ORPHA:1775, occasional)
- KRT1 (keratin 1): Autosomal dominant epidermolytic ichthyosis (ORPHA:312, occasional); Annular Epidermolytic Ichthyosis 2 (OMIM:620148, 1/1); Striate palmoplantar keratoderma (ORPHA:50942, very frequent); 2 more
- KRT6B (keratin 6B): Pachyonychia congenita (ORPHA:2309, very frequent); pachyonychia congenita 4 (OMIM:615728)
- DSG1 (desmoglein 1): palmoplantar keratoderma i, striate, focal, or diffuse (OMIM:148700, 1/1); Striate palmoplantar keratoderma (ORPHA:50942, very frequent); severe dermatitis-multiple allergies-metabolic wasting syndrome (OMIM:615508, 3/3)
- CFTR (CF transmembrane conductance regulator): Aquagenic palmoplantar keratoderma (ORPHA:498359, very frequent)
- TAT (tyrosine aminotransferase): Tyrosinemia type 2 (ORPHA:28378, very frequent)
- LAMA3 (laminin subunit alpha 3): Intermediate generalized junctional epidermolysis bullosa (ORPHA:79402, occasional)
- DSC2 (desmocollin 2): arrhythmogenic right ventricular dysplasia 11 (OMIM:610476)
- CARD14 (caspase recruitment domain family member 14): familial pityriasis rubra pilaris (OMIM:173200); Pityriasis rubra pilaris (ORPHA:2897, very frequent)
- CD28 (CD28 molecule): Sézary syndrome (ORPHA:3162, frequent)
- NIPAL4 (NIPA like domain containing 4): Lamellar ichthyosis (ORPHA:313, very frequent); autosomal recessive congenital ichthyosis 6 (OMIM:612281, 23/23); Congenital ichthyosiform erythroderma (ORPHA:79394, frequent)
- AP1B1 (adaptor related protein complex 1 subunit beta 1): ichthyosiform erythroderma, corneal involvement, and hearing loss (OMIM:242150, 1/3)
- MBTPS2 (membrane bound transcription factor peptidase, site 2): keratosis follicularis spinulosa decalvans, X-linked (OMIM:308800); Olmsted syndrome, X-linked (OMIM:300918); Mutilating palmoplantar keratoderma with periorificial keratotic plaques (ORPHA:659, very frequent); 1 more
- GJB6 (gap junction protein beta 6): KID syndrome (ORPHA:477, frequent); Hidrotic ectodermal dysplasia (ORPHA:189, frequent)
- ALOX12B (arachidonate 12-lipoxygenase, 12R type): Lamellar ichthyosis (ORPHA:313, very frequent); autosomal recessive congenital ichthyosis 2 (OMIM:242100, 6/8); Congenital ichthyosiform erythroderma (ORPHA:79394, frequent)
- SULT2B1 (sulfotransferase family 2B member 1): Lamellar ichthyosis (ORPHA:313, very frequent); Congenital ichthyosiform erythroderma (ORPHA:79394, frequent)
- DKC1 (dyskerin pseudouridine synthase 1): Dyskeratosis congenita (ORPHA:1775, occasional)
- TERT (telomerase reverse transcriptase): Dyskeratosis congenita (ORPHA:1775, occasional)
- MCOLN1 (mucolipin TRP cation channel 1): Mucolipidosis type IV (ORPHA:578, occasional)
- KRAS (KRas proto-oncogene, GTPase): Cardiofaciocutaneous syndrome (ORPHA:1340, very frequent)
- SLURP1 (secreted LY6/PLAUR domain containing 1): Mal de Meleda (ORPHA:87503, very frequent)
- TGM1 (transglutaminase 1): Lamellar ichthyosis (ORPHA:313, very frequent); Congenital ichthyosiform erythroderma (ORPHA:79394, frequent)
- RTEL1 (regulator of telomere elongation helicase 1): Dyskeratosis congenita (ORPHA:1775, occasional)
- TERC (telomerase RNA component): Dyskeratosis congenita (ORPHA:1775, occasional)
- WNT10A (Wnt family member 10A): Schöpf-Schulz-Passarge syndrome (ORPHA:50944, very frequent); Schopf-Schulz-Passarge syndrome (OMIM:224750, 1/1)
- COL17A1 (collagen type XVII alpha 1 chain): Late-onset junctional epidermolysis bullosa (ORPHA:79406); Intermediate generalized junctional epidermolysis bullosa (ORPHA:79402, occasional)
- NLRP1 (NLR family pyrin domain containing 1): corneal intraepithelial dyskeratosis-palmoplantar hyperkeratosis-laryngeal dyskeratosis syndrome (OMIM:615225, 1/1)
- LSS (lanosterol synthase): Autosomal recessive palmoplantar keratoderma and congenital alopecia (ORPHA:1366, very frequent)
- CSTA (cystatin A): peeling skin syndrome 4 (OMIM:607936)
- KRT5 (keratin 5): Autosomal dominant generalized epidermolysis bullosa simplex, severe form (ORPHA:79396, very frequent)
- DSP (desmoplakin): Striate palmoplantar keratoderma (ORPHA:50942, very frequent); cardiomyopathy, dilated, with wooly hair, keratoderma, and tooth agenesis (OMIM:615821, 1/1); keratosis palmoplantaris striata 2 (OMIM:612908, 26/26); 1 more
- TNFRSF1B (TNF receptor superfamily member 1B): Sézary syndrome (ORPHA:3162, frequent)
- PNPLA1 (patatin like domain 1, omega-hydroxyceramide transacylase): autosomal recessive congenital ichthyosis 10 (OMIM:615024, 6/6); Congenital ichthyosiform erythroderma (ORPHA:79394, frequent)
- ITGB4 (integrin subunit beta 4): Intermediate generalized junctional epidermolysis bullosa (ORPHA:79402, occasional)
- ACD (ACD shelterin complex subunit and telomerase recruitment factor): Dyskeratosis congenita (ORPHA:1775, occasional)
- LORICRIN (loricrin cornified envelope precursor protein): Progressive symmetric erythrokeratodermia (ORPHA:316, very frequent); Keratoderma hereditarium mutilans with ichthyosis (ORPHA:79395, frequent)
- SMARCAD1 (SNF2 related chromatin remodeling ATPase with DExD box 1): BASAN syndrome (OMIM:129200, 2/8); Huriez syndrome (ORPHA:384, very frequent)
- CERS3 (ceramide synthase 3): Congenital ichthyosiform erythroderma (ORPHA:79394, frequent)
- GJA1 (gap junction protein alpha 1): Oculodentodigital dysplasia (ORPHA:2710, occasional); autosomal dominant palmoplantar keratoderma and congenital alopecia (OMIM:104100, 2/2); erythrokeratodermia variabilis et progressiva 3 (OMIM:617525, 3/3); 1 more
- SLCO2A1 (solute carrier organic anion transporter family member 2A1): Pachydermoperiostosis (ORPHA:2796, occasional)
- CTC1 (CST telomere replication complex component 1): Dyskeratosis congenita (ORPHA:1775, occasional)
- STS (steroid sulfatase): recessive X-linked ichthyosis (OMIM:308100, 3/35)
- LIPN (lipase family member N): Lamellar ichthyosis (ORPHA:313, very frequent)
- ATP2A2 (ATPase sarcoplasmic/endoplasmic reticulum Ca2+ transporting 2): Darier disease (ORPHA:218, frequent)
- JUP (junction plakoglobin): Naxos disease (OMIM:601214, 28/28); Naxos disease (ORPHA:34217, very frequent)
- HPGD (15-hydroxyprostaglandin dehydrogenase): Pachydermoperiostosis (ORPHA:2796, occasional)
- LAMB3 (laminin subunit beta 3): Intermediate generalized junctional epidermolysis bullosa (ORPHA:79402, occasional)
- POMP (proteasome maturation protein): Keratosis linearis-ichthyosis congenita-sclerosing keratoderma syndrome (ORPHA:281201, very frequent)
- SASH1 (SAM and SH3 domain containing 1): pigmentation defects-palmoplantar keratoderma-skin carcinoma syndrome (OMIM:618373, 1/2)
- KRT10 (keratin 10): Autosomal dominant epidermolytic ichthyosis (ORPHA:312, occasional); epidermolytic hyperkeratosis 2A, autosomal dominant (OMIM:620150, 2/3)
- COL7A1 (collagen type VII alpha 1 chain): Autosomal recessive generalized dystrophic epidermolysis bullosa, severe form (ORPHA:79408); Recessive dystrophic epidermolysis bullosa inversa (ORPHA:79409); Localized dystrophic epidermolysis bullosa, pretibial form (ORPHA:79410); 1 more
- FERMT1 (FERM domain containing kindlin 1): Kindler epidermolysis bullosa (ORPHA:2908, very frequent)
- GJB2 (gap junction protein beta 2): Knuckle pads-leukonychia-sensorineural deafness-palmoplantar hyperkeratosis syndrome (ORPHA:2698, frequent); ichthyosis, hystrix-like, with hearing loss (OMIM:602540); Palmoplantar keratoderma-deafness syndrome (ORPHA:2202, very frequent); 2 more
- ASPRV1 (aspartic peptidase retroviral like 1): Lamellar ichthyosis (ORPHA:313, very frequent)
- FGFR2 (fibroblast growth factor receptor 2): Cutis gyrata-acanthosis nigricans-craniosynostosis syndrome (ORPHA:1555, very frequent)
- KANK2 (KN motif and ankyrin repeat domains 2): wooly hair-palmoplantar keratoderma syndrome (OMIM:616099, 7/7)
- KRT14 (keratin 14): Naegeli-Franceschetti-Jadassohn syndrome (OMIM:161000); Autosomal dominant generalized epidermolysis bullosa simplex, severe form (ORPHA:79396, very frequent)
- SAT1 (spermidine/spermine N1-acetyltransferase 1): Keratosis follicularis spinulosa decalvans (ORPHA:2340, occasional)
- CYP4F22 (cytochrome P450 family 4 subfamily F member 22): Lamellar ichthyosis (ORPHA:313, very frequent); autosomal recessive congenital ichthyosis 5 (OMIM:604777, occasional)
- GMPPA (GDP-mannose pyrophosphorylase A): Triple A syndrome (ORPHA:869, frequent)

Genes in whose patients this phenotype was looked for and not seen (6):
- GJB4 (gap junction protein beta 4): erythrokeratodermia variabilis et progressiva 2 (OMIM:617524, 0/8)
- PPP1R13L (protein phosphatase 1 regulatory subunit 13 like): arrhythmogenic cardiomyopathy with variable ectodermal abnormalities (OMIM:620519, 0/12)
- KRT10 : epidermolytic hyperkeratosis 2B, autosomal recessive (OMIM:620707, 0/4)
- TUFT1 (tuftelin 1): woolly hair-skin fragility syndrome (OMIM:620415, 0/9)
- CST6 (cystatin E/M): ectodermal dysplasia 15, hypohidrotic/hair type (OMIM:618535, 0/2)
- JUP : arrhythmogenic right ventricular dysplasia 12 (OMIM:611528, 0/3)
